Organism: Homo sapiens
Source: DIANA-TarBase v9

Targets supported by CLASH (1):
SLC2A1

Targets supported by PAR-CLIP (101):
H4C14 NFATC2IP CREBRF KMT2D USP14 REEP5 DEGS1 PCBP1 INTU VCAN TMEM174 EMG1 RHOU CDKN2AIP PUM2 DDI2 TAF6 MAP3K20 AGO1 SRM CHAMP1 ZNF398 QKI AKAP13 CCND2
EEF2 SRSF11 RAB31 SENP2 ATP2A2 AGO2 TEX2 ETFA RBBP5 ZBTB10 TMEM59 RBM12 SMAD9 UBN2 PPP1CA ILF3 ZNF367 SESN2 SLC35B2 TMPO ADO STRAP RICTOR KLHL9 RPL27
LNPEP IRF2BP2 UBE2G1 ATXN1 SUGP2 MRPS2 PRRC1 YTHDF1 H4C1 LRRC8D PPAT RAP2A TET2 KIF5B VPS33A CDC27 VPS29 CNIH4 NOP56 CAPZA1 PATL1 NME1 PSMC4 CDK1 CCT2
RFC3 ATP5F1B MRPL15 MINDY4 HDGF RAD51D PUS7 SMARCC1 USP1 MMS22L MRPL37 ZFYVE21 DNAJC3 ZNF460 PEX13 RAB5IF BCLAF1 CLTC JMY TARS1 TMED10 NOP2 SREK1 RASGRP1 HIPK3
CCAR2

microRNA: hsa-miR-1262
